Relations of Homo sapiens PRKCH in curated interaction databases, through Pathway Commons

PRKCH interacts with AKAP1 (BioGRID) [PMID 34079125]; AKAP13 (BIND/BioGRID) [PMID 15383279]; APBB1 (IntAct) [PMID 24284412]; ARF1 (BioGRID) [PMID 35844135]; BANP (BioGRID) [PMID 25416956]; CCNE1 (HPRD) [PMID 11175348]; CDK2 (BioGRID/HPRD) [PMID 11175348]; CDKN1A (HPRD) [PMID 11175348]; DCAF5 (BIND) [PMID 12223477]; FIS1 (BioGRID) [PMID 32877691]; FYN (HPRD) [PMID 8621384]; GSK3A (BioGRID) [PMID 11884598]; H3-4 (IntAct/BioGRID) [PMID 30021884]; HSP90AA1 (BioGRID) [PMID 22939624]; HSP90AB1 (IntAct) [PMID 22939624]; ITGB2 (HPRD) [PMID 11700305]; MAP2K3 (IntAct/BioGRID) [PMID 32707033]; MGMT (BioGRID) [PMID 16226712]; MTCH2 (BioGRID) [PMID 32877691]; NUMB (HPRD) [PMID 17203073]; OCIAD1 (BioGRID) [PMID 32877691]; OCLN (IntAct/DIP) [PMID 19114660]; PARD6A (HPRD) [PMID 17335965]; PDPK1 (BIND) [PMID 12223477]; PLEC (IntAct/BioGRID) [PMID 30021884].
PRKCH interacts with PLEKHA4 (BioGRID) [PMID 31091453]; PPP1R14A (BioGRID) [PMID 15003508]; PRKCA (IntAct/BioGRID) [PMID 28514442, 33961781]; PRKCE (BioGRID) [PMID 33961781]; PRKD1 (BIND/HPRD) [PMID 10867018, 12223477]; PTPN11 (HPRD) [PMID 11781100]; RHOB (BioGRID) [PMID 34079125]; RIPK4 (IntAct/BioGRID) [PMID 26972000]; SRC (HPRD) [PMID 8621384]; ST7 (BioGRID) [PMID 29395067]; VHL (BioGRID) [PMID 10491320]; ZBTB8OS (IntAct/BioGRID) [PMID 20936779].